Gene list: Schnitzler syndrome
Species: Homo sapiens
Database: Enrichr library Rare Diseases AutoRIF Gene Lists
Set type: genes associated with a disease
Resource: https://amp.pharm.mssm.edu/geneshot/

Genes (61):
ABR, ADA2, AHR, ANG, ANGPT1, ANGPT2, ARPIN, BAD, BRAF, CAPS, CAPS2, CASP1, CBS, CCL2, CD14, CD27, CD4, CD40, CIT, CRP, DEFB4A, EFS, ERCC6, HAMP, HFE,
HP, IL17A, IL17C, IL18, IL1RN, IL25, IL6, INA, ITCH, KIT, LARS1, MAL, MARCO, MARK2, NLRC4, NLRP3, NOD2, P2RX7, PRKN, S100A12, S100A7, SGCE, SLC17A6, SLC17A7, SMARCA1,
SMARCA2, SMARCA4, STRADA, TGFB1, TGFB2, TLR2, TLR3, TLR4, TNF, TNFAIP3, TNFRSF1A
